Organism: Homo sapiens
Source: Enrichr library Rummagene transcription factors
Set type: gene sets mined from supplementary tables of open-access papers
Resource: https://rummagene.com/

Genes (195):
A4GALT, ABHD17C, ABLIM1, ACP1, ACSS1, ADRB2, ADRM1, AKT1S1, ALDH1A2, AMN1, APLN, ARB2A, AREL1, ARHGAP12, AXIN1, BAG1, BEX4, BHLHE40, BOLA1, BSDC1, BTBD17, C1QL3, CALU, CC2D2A, CCDC97,
CDC42EP4, CDH3, CDYL2, CHD6, CLN6, CNDP2, CNGB3, COCH, CPSF4, CTF1, CYP17A1, DCTPP1, DDR1, DMKN, DUSP11, DVL1, DVL1P1, ECE1, EHD1, ELL3, ENTPD1, ESD, ETNPPL, ETV5, FAM13B,
FAM193B, FEZF1, FOXO4, FRMPD1, FZD4, GALNT6, GATAD2A, GCM1, GGT7, GLIS3, GNL3L, GTF2H5, GTPBP1, GUCD1, H3C13, H3C14, H3C15, H4C1, H4C11, H4C12, H4C13, H4C14, H4C15, H4C16, H4C2,
H4C3, H4C4, H4C5, H4C6, H4C8, H4C9, HECTD1, HECTD4, HHATL, HROB, HTATSF1, HTRA4, HYKK, ID2, IFITM10, IKZF5, IL24, INSR, KDM6B, KLHL1, KRT222, LLPH, LRRC57, LYPD6, MCCC2,
MCU, MED12L, METTL25, MICAL1, MKI67, MRPL1, MRPL34, MTG1, NDFIP2, NDUFA1, NDUFC1, NOP56, NRAS, NRG1, NSG2, NSMCE4A, NTNG2, NXT1, OCA2, OTOR, P2RY1, PAFAH1B3, PCBP1, PCDHGB4, PKN2,
PLAUR, POLR2M, POU5F2, PPAT, PPCS, PPFIA3, PQBP1, QPRT, RAB28, RAE1, RASSF6, RBM12B, RBX1, RGS7, ROPN1L, RPL21, SAC3D1, SAMD1, SCAMP2, SCNN1B, SDR9C7, SEC14L4, SFPQ, SGSM1, SGSM2,
SIRPB1, SIRPG, SLC10A7, SLC16A6, SLC25A10, SLC25A41, SLC5A2, SLC5A9, SLC7A1, SLIT3, SMARCA5, SMCO4, SNRPB, SOD1, SPOCK2, SPTBN4, SRF, SRGAP3, STK10, SYT2, TACC3, TBC1D12, TBP, TEFM, TFAP2E,
THAP3, TM4SF20, TMEM177, TMEM204, TMEM41A, TOX4, TPD52L1, TUBG2, TYMS, UNC119, VPS41, WDR55, WNT10B, ZBTB39, ZBTB48, ZDHHC11, ZDHHC11B, ZIC1, ZMYM2, ZNF385A

Gene set: PMC6591464-Table 4.xlsx-Sheet 1-Non-AIRE Regulated Genes Random Set 2 AIRE
Study: PMC6591464
